Set: cell body
Species: Homo sapiens
Database: Harmonizome dataset GO Cellular Component Annotations 2015
Description: The portion of a cell bearing surface projections such as axons, dendrites, cilia, or flagella that includes the nucleus, but excludes all cell projections. (Gene Ontology, GO_0044297)
Link: http://amigo.geneontology.org/amigo/term/GO:0044297
Set type: cellular component

Genes (328):
SRR, CCT4, CAMK2N1, TUBB4A, GRIA1, TUBB3, PACRG, SNX18, SIAH2, CCT5, CIB1, RPL28, GRIN3A, ACSL4, NTM, KCNJ11, CALB1, KLC1, DAB2IP, ANG, SLC8A3, CABP1, PAFAH1B1, TMPRSS5, TXN2,
SPTBN4, VTI1A, KCNJ2, EPHB2, PRKCA, GABARAP, NUMA1, RPTOR, DHODH, LRRK2, ERMN, ENC1, GFAP, EPHA5, CASP5, KATNA1, RIN1, PARD3, KCNA1, ZNF385A, KCNN3, TRPV2, SLC6A3, LRP4, MYO5A,
CACNA1B, SCN8A, MAPK8IP2, AGFG1, SLC12A5, PLK3, KLHL1, PVALB, STRN, SOD1, TSC2, SPTBN2, CNTNAP2, EZR, NEGR1, CXADR, RAB5A, SST, SYT5, EPHA7, TGFB2, PCP2, TAC1, BRAF, EFHC1,
TACR1, MYO1D, GRIN3B, DENND1A, VPS16, PMM2, ELOVL5, LAMP1, KCNIP1, PTPRK, FRMD7, DDC, CACNA1C, ARG1, PSEN2, SORL1, GSK3B, TANC1, CPLX1, PPP1R1B, RAB8A, CNKSR2, DNER, CCT7, ATP2B2,
CHRNA4, GNB2, NCF1, CHAT, RDH5, ATXN10, P2RX6, NCDN, CDK5, RAB17, CCT2, STAU1, TMPRSS3, TUBB, TIMP2, SHROOM2, ADAM21, GNB1, ACOT7, FKBP4, DIXDC1, CIT, RHEB, TCP1, FADD,
UCHL1, ILK, CACYBP, GABARAPL1, KLHL17, MUL1, CRMP1, HTR2A, TGFB3, SCN1A, PJVK, ATP6AP2, CCT3, PTK2B, ALCAM, LRP8, NRSN1, ASCL1, IAPP, SLC5A7, INHA, SYNDIG1, OPCML, SEZ6L, ASIC2,
CHRNA3, STAR, S100A5, UBXN1, APOB, DLG3, CASP8, KCND1, ULK1, NTRK1, TGFB1, PI4K2A, GTF2I, PLXDC1, ZPBP, MAP1S, DPYSL5, HPN, USP33, TBX21, STRN3, MYO6, MYO10, PURA, SLC1A4,
NQO1, DPYSL2, KNCN, RTN4, PICALM, ARHGEF7, ATP7A, SKOR1, CNTN2, CAD, HCFC1, KNDC1, KLHL14, TNFRSF1B, GRK4, CYGB, FLNA, ZPR1, AGRP, COBL, ACVRL1, GIP, CPNE5, EEF1A2, CYBB,
PARK7, DAB1, LSAMP, BRINP3, DRD4, PSD2, SLC31A1, SLC18A2, RRM1, P2RX7, KCNN1, MOB4, BMPR1A, BMPR2, RPE65, CCT6A, MBP, SLC38A7, LRP6, PODXL, SLC25A27, PDE1B, DPYSL3, KCNIP4, HOMER1,
TLR2, HOMER2, OMP, ADORA1, KCNN2, GAL, ZPBP2, SOS1, APOE, RGS10, FMR1, KCND3, KCNN4, FZD3, MAP2, POLR2M, PYCARD, SNPH, PSEN1, CYBA, NAXE, CCNG1, RDH10, LZTS1, ADCY10,
CCR2, IGSF5, CANX, TNK2, ARHGEF2, HTR3A, GPM6A, MAPK8IP1, IGLON5, SLC1A3, GNB3, MTOR, CRIPT, CYP17A1, RLBP1, NRP1, FBXO31, BOC, NRSN2, KIF1A, PHAX, P2RX4, RAC3, P2RY1, DVL1,
RPS6, PPP5C, VTI1B, RACK1, P2RX3, AMFR, BEGAIN, STMN2, HSPA1L, CALCA, VIP, SEZ6, SNAP47, PDE1A, CCT8, IL6ST, ADA, APOD, PMM1, LRP1, BRS3, CCR4, RAPGEF2, KCNJ14, MYH10,
NDUFS7, SDC2, PINK1, SRD5A2, PTPN13, FABP7, COMT, SMURF1, CCN3, ELK1, CRHR1, S100B, CDK5R1, CPLX2, ITPR3, UBB, SNCB, GNAT1, CDC42, SHANK2, CACNA1A, P2RX2, KATNB1, SNCAIP, IGSF9B,
RARA, SNCG, PPT1
